Disease: INTELLECTUAL DEVELOPMENTAL DISORDER WITH POLYMICROGYRIA AND SEIZURES
Species: Homo sapiens
Database: Rat Genome Database disease ontology annotations
Description: This disease is a neurologic disorder characterized by developmental delay, mildly impaired intellectual development, seizures, and polymicrogyria on brain imaging.
Identifier: DOID:9009298
Synonyms: IDDPMGS
Parent terms: is a intellectual disability
Evidence codes: IAGP association of genotype and phenotype

Genes annotated directly (1):
- TCP1 (t-complex 1): IAGP from ClinVar; IAGP from OMIM
